Disease: autosomal recessive nonsyndromic deafness 120
Species: Mus musculus
Database: Alliance of Genome Resources disease annotations
Description: An autosomal recessive nonsyndromic deafness characterized by congenital or prelingual onset of severe to profound sensorineural hearing loss that has material basis in homozygous mutation in the MINAR2 gene on chromosome 5q23.
Identifier: DOID:0070674
Synonyms: autosomal recessive deafness 120; DFNB120; HEARING LOSS, AUTOSOMAL RECESSIVE 120
Parent terms: is a autosomal recessive nonsyndromic deafness
Evidence codes: IEA electronic annotation

Associated genes (1):
- Minar2 (membrane integral NOTCH2 associated receptor 2): implicated via orthology, IEA based on MINAR2 (Hsa)
